Organism: Homo sapiens
Source: DSigDB
Evidence: approved drug, PubChem bioassay activity

Targets (1):
- OPRM1 (opioid receptor mu 1)

Compound: Morphine sulfate pentahydrate
